# corticosterone 18-monooxygenase activity

Organism: Rattus norvegicus
Source: Gene Ontology annotations
Aspect: molecular function
Evidence codes: IBA biological aspect of ancestor; IDA direct assay; IEA electronic annotation

Catalysis of the reaction: corticosterone + reduced adrenal ferredoxin + O2 = 18-hydroxycorticosterone + oxidized adrenal ferredoxin + H2O.

Genes annotated directly (3):
- Cyp11b1 (cytochrome P450, family 11, subfamily b, polypeptide 1): enables, IBA
- Cyp11b2 (cytochrome P450, family 11, subfamily b, polypeptide 2): enables, IDA PMID:11832364; IDA PMID:2350348; IEA; IBA
- Cyp11b3 (cytochrome P450, family 11, subfamily b, polypeptide 3): enables, IDA PMID:7829497

Identifier: GO:0047783
Synonyms: corticosterone 18-hydroxylase activity
Parent terms: is a oxidoreductase activity, acting on paired donors, with incorporation or reduction of molecular oxygen, reduced iron-sulfur protein as one donor, and incorporation of one atom of oxygen
